Organism: Xenopus tropicalis
Source: Alliance of Genome Resources disease annotations
Evidence codes: IEA electronic annotation

Associated genes (1):
- cep63 (centrosomal protein 63kDa): implicated via orthology, IEA based on CEP63 (Hsa)

Disease: Seckel syndrome 6
A Seckel syndrome that has material basis in homozygous mutation in the CEP63 gene on chromosome 3q22.
Identifier: DOID:0070006
Synonyms: CEP63-RELATED CONDITION; SCKL6
Parent terms: is a Seckel syndrome
